# protein/peptide modification: decreased (sirolimus)

Organism: Saccharomyces cerevisiae S288C
Source: Saccharomyces Genome Database phenotype annotations

Genes whose perturbation gives this phenotype (1):
- AVO1 (Avo1p): repressible, classical genetics, TORC-dependent phosphorylation of Rps6a/b on S232 is inhibited when both TORC1 and TORC2 are inhibit PMID:26582391

Parent terms: is a protein/peptide modification: decreased
